Organism: Homo sapiens
Source: Alliance of Genome Resources disease annotations
Evidence codes: IAGP association of genotype and phenotype

Associated genes (1):
- MYH3 (myosin heavy chain 3): implicated, IAGP

Disease: contractures, pterygia, and spondylocarpotarsal fusion syndrome 1B
A contractures, pterygia, and spondylocarpotarsal fusion syndrome that is characterized by contractures of proximal and distal joints, pterygia involving the neck, elbows, fingers, and/or knees, and variable vertebral, carpal, and tarsal fusions and that has material basis in compound heterozygous mutation in the MYH3 gene on chromosome 17p13.
Identifier: DOID:0081322
Synonyms: Autosomal recessive multiple pterygium syndrome; contractures, pterygia, and variable skeletal fusions syndrome 1B; CPSFS1B; CPSKF1B
Parent terms: is a autosomal recessive disease; is a contractures, pterygia, and spondylocarpotarsal fusion syndrome
